# PMC2644070 F2

Organism: Homo sapiens
Source: Enrichr library PFOCR Pathways 2023
Set type: genes read from a pathway figure of a published paper
Resource: https://pfocr.wikipathways.org/

Genes (9):
- FADD (Fas associated via death domain)
- IRAK1 (interleukin 1 receptor associated kinase 1)
- IRAK4 (interleukin 1 receptor associated kinase 4)
- TAB2 (TGF-beta activated kinase 1 (MAP3K7) binding protein 2)
- TNF (tumor necrosis factor)
- TRADD (TNFRSF1A associated via death domain)
- TRAF1 (TNF receptor associated factor 1)
- TRAF2 (TNF receptor associated factor 2)
- TRAF6 (TNF receptor associated factor 6)

Study: PMC2644070
